# endocrine lineage cell, small intestine

Organism: Homo sapiens
Source: Human Reference Atlas ASCT+B tables
Organ: small intestine
References: DOI: 10.1016/j.celrep.2021.108819

Gene markers (1):
CRYBA2

Located in: Epithelium
